# YES1 (YES proto-oncogene 1, Src family tyrosine kinase)

Organism: Homo sapiens
Source: KEA3, PhosphoNetworks.rawKSI library
Content: substrates found on protein microarrays (PhosphoNetworks)

Substrates (288):
AAK1, ABI2, ABRACL, ACAP2, AGGF1, AIM2, AK1, AK2, AKR1A1, AMOT, ARHGDIB, ARL6IP4, ASAP2, ASAP3, ASCC1, ASPSCR1, ATF6, ATXN3, BAX, BCAS2, C1orf94, CAMKK1, CARHSP1, CBFA2T3, CBL,
CBX1, CCDC40, CCDC97, CCNQ, CDK6, CFL2, CHGB, CIAO1, CITED1, CLIC1, COPRS, CRABP2, CSDC2, CSDE1, CSRP1, CSRP3, CSTF2, CSTF2T, CTBP1, CTTN, DAZAP1, DDX17, DDX4, DDX46, DNAJB2,
DNMT3A, DRG1, DYNC1I1, E2F7, EBF4, EEF1B2, EIF1AD, EIF4A2, EIF4ENIF1, EIF4H, ELF2, ENO1, EP400, ERCC6L, ERF, ETFB, ETS1, ETV4, ETV7, EXOSC5, FAABTP, FBP1, FMR1, FOXN3, FYN,
G3BP1, GAS7, GATA3, GDI2, GPATCH3, GPBP1, GPBP1L1, GSN, GTF2A1, GTF2IRD2, HAGH, HCLS1, HHAT, HIF1AN, HLCS, HNRNPH3, HPCA, HSD17B10, HSPA2, HSPA8, IRF5, ISG20, JAZF1, KCNIP1, KCNIP2,
KCNIP3, KCNIP4, KGD4, KHDRBS1, KHDRBS2, KHDRBS3, KLF3, KRCC1, LACTB2, LARP4, LARP6, LAS1L, LMX1B, LRRFIP1, LZTFL1, MAGEB1, MAGED1, MAP2K2, MAPK1, MAX, MBNL3, MED15, MEIS2, MEOX1, METTL3,
MIS18BP1, MITF, MPP1, MRPL55, MRPS25, MSN, MVP, MXD4, NECAB1, NFATC4, NMRAL1, NPM1, NPM3, NPRL2, NR3C2, NRIP3, NUDT4, NUP107, NUP133, NUP35, PAGE4, PARK7, PAXBP1, PCK2, PDCD5,
PDLIM4, PDLIM5, PFDN5, PGAM2, PHF1, PIM2, PIR, PITX1, PKM, PLEKHA4, POGZ, POLR1B, POLR1C, POLR2K, POLR3K, PPIE, PPIH, PPP1R13L, PRDM10, PRDX1, PRDX5, PRKAR1A, PSMA6, QKI, R3HDM2,
RAB14, RAB2A, RABL3, RAD23A, RAD23B, RAP1A, RBBP5, RBM22, RBM3, RBM38, RBPMS, RELA, RNF114, RNH1, RPA2, RPA4, RUVBL1, RUVBL2, S100A11, SAFB2, SAP30BP, SARNP, SAXO6, SCML1, SCP2,
SF3A3, SMAD4, SMARCA4, SMARCC2, SMARCE1, SMC3, SMUG1, SMYD2, SNUPN, SP100, SPAG7, SPEG, SRA1, SRP9, SRRM3, SRSF1, SRXN1, SSBP1, SSBP4, SSX2, SSX3, SSX4, STUB1, SUFU, SUMO4,
SUPT4H1, TAF1, TAF6, TAGLN2, TBC1D22A, TCEAL1, TCFL5, TDP2, TEAD3, TERF2IP, TFE3, TFPT, TK1, TMEM256, TREX1, TRIM21, TRIM26, TRIM28, TRIM29, TRIM36, TRIP10, TRIP6, TRIR, TRMO, TSC22D4,
TSN, TXN, UBB, UBE2A, UBE2B, UBE2I, UBE2K, UBE2N, UBE2V1, UBTD2, UBXN1, UPK3A, UTP18, VHL, XPA, XRCC1, XRCC4, YWHAH, YWHAZ, ZBTB39, ZBTB44, ZC3H7A, ZCCHC14, ZCCHC8, ZDHHC5,
ZHX1, ZHX3, ZMYM5, ZNF160, ZNF207, ZNF414, ZNF428, ZNF503, ZNF746, ZNF765, ZNF784, ZNF81, ZNF875
